# GAS1

Organism: Homo sapiens
Source: miEAA, miRTarBase mature

microRNAs (35):
- hsa-miR-34c-5p
- hsa-miR-34a-5p
- hsa-miR-4639-5p
- hsa-miR-421
- hsa-miR-500a-5p
- hsa-miR-208b-5p
- hsa-miR-495-5p
- hsa-miR-759
- hsa-miR-148a-5p
- hsa-miR-449a
- hsa-miR-208a-5p
- hsa-miR-2467-3p
- hsa-miR-148a-3p
- hsa-miR-4802-3p
- hsa-miR-942-3p
- hsa-miR-449b-5p
- hsa-miR-485-3p
- hsa-miR-383-5p
- hsa-miR-183-5p
- hsa-miR-33b-5p
- hsa-miR-548au-3p
- hsa-miR-203a-3p
- hsa-miR-5692a
- hsa-miR-539-3p
- hsa-miR-3678-3p
- hsa-miR-152-3p
- hsa-miR-122b-3p
- hsa-miR-7159-5p
- hsa-miR-505-3p
- hsa-miR-33a-5p
- hsa-miR-5680
- hsa-miR-184
- hsa-miR-21-3p
- hsa-miR-130b-3p
- hsa-miR-148b-3p
